Set: Lipomatosis
Species: Homo sapiens
Database: Harmonizome dataset DISEASES Text-mining Gene-Disease Association Evidence Scores 2025
Set type: disease
Association: gene-disease associations from automated text-mining of biomedical literature
Measurement: association by text-mining

Genes (125):
PTEN, PIK3CA, CAPSL, MFN2, HMGA2, UCP1, SPIC, INS, AKT1, FGFR1, MTOR, LEP, LIPE, KIF3A, ADIPOQ, PLIN1, NF1, PPARG, MYF5, LMNA, KRAS, CD34, MEN1, GNAQ, PIK3R2,
SBDS, AKT2, CEL, AKT3, ONECUT1, CCDC117, PIK3CG, POMC, CENPL, CIDEC, FABP4, SYNGAP1, PRDM10, AGPAT2, GLMN, GNA11, CKMT2, CKMT1B, CKB, CKM, RASA1, PIK3C3, PIK3CB, FLCN, PIK3CD,
NRAS, KLLN, HRAS, PECAM1, BSCL2, CTRC, GNA14, CELA1, CD68, FBXL4, ADRB3, PROX1, RBIS, SLC2A4, NTAN1, TSC2, MDM2, CIDEA, BRAF, INMT, CCM2, LYVE1, INSR, PTF1A, GCG,
FGF21, CRP, ZFP14, CAVIN1, PRDM16, TWNK, PCYT1A, CAPS, PKHD1, SST, SPRED1, CYS1, PDCD10, CELA3B, PDSS1, DNM1L, BMPR1A, LTB, CPA1, POLG, STK11, RHOA, PDPN, POLG2, SCT,
HMGA1, ZNF423, LPL, FGFR3, CBY3, PTPN11, EFL1, ZIC1, PIK3C2A, GNAS, LPP, ROCK1, IL6, COX15, PIK3R1, YIPF6, ALB, CDK4, IGF1, KIT, LTBR, PLAG1, PDX1, GPT, JUP
